Transcription factor: ZBTB44 (zinc finger and BTB domain containing 44)
Species: Homo sapiens
Database: ChEA3 tissue library, adipose
Content: genes co-expressed with the factor in samples of this tissue

Co-expressed genes (300):
MAP3K2, PIKFYVE, MKLN1, SENP6, ANGEL2, SCAF11, TASOR, MBTD1, KLHL24, N4BP2L2, KANSL1L, ZDHHC21, ZNF441, ZNF680, PKN2, ZC3H11A, CREBRF, AGTPBP1, ATF2, ZNF736, FOXN2, TBL1XR1, ALG10B, PGGT1B, PCMTD1,
RB1CC1, XRN1, ARPP19, ZNF24, BNIP2, DNAJB14, DPP8, HECA, ATG2B, ELK4, SMAD4, CLASP2, MON2, HYCC2, SGK3, ZNF621, PPM1A, AKAP11, CEP162, ZNF33A, HIPK3, ZKSCAN8, ZNF292, ITSN2, MIS18BP1,
RELCH, RMND5A, NSD3, PDS5A, BTBD8, NR2C2, KRIT1, CCDC39, FHIP2A, SLC35A3, APPL1, BRWD1, ZBTB34, CEP120, MYSM1, ATE1, PELI2, ZNF107, TMEM106B, ZNF84, SLK, CCDC186, ZNF655, DENND11, THUMPD1,
KDM7A, ZNF776, BRAF, CEP57, ABCA5, DENND1B, ZNF75D, SNTB2, TMEM161B, YTHDC2, ZNF354C, SESTD1, CCNT2, CASD1, DICER1, POLK, CILK1, SETD7, RASA2, RNF180, TENT2, BICRAL, FCHO2, STRN, BLTP1,
INO80D, MARCHF6, RBM26, ZNF224, CYP2R1, ESYT2, SAMD8, ELF2, ARL5A, ZNF280D, RBMS3, CCDC50, DCP2, ZDHHC17, MAPK8, TRIM33, RIF1, MFSD8, PEX1, NR3C1, ZMYM6, SPAG9, GCFC2, VPS13C, ANKRD12,
PTAR1, PRKAR1A, PIAS1, ATF7IP, MED13L, CTD-2245F17.3, GHR, PPP6R3, GPR155, RNF217, G2E3, ZNF451, SMAD5, UBR3, PJA2, RAB33B, ARHGAP29, ITCH, APPBP2, VPS13A, CD2AP, OXR1, BTAF1, SMC5, FRYL,
EIF4EBP2, TBC1D12, TMEM65, MAN1A1, ZNF780A, RNASEL, PAXBP1, OGT, CELF2, CUL5, REV1, KRR1, SEPSECS, DZIP3, HCFC2, DDR2, ZNF780B, RAB30, LYST, SENP7, ZNF148, EPS15, DDX6, ZBTB41, ZNF326,
CEP126, ZNRF2, FBXL3, PPP4R3B, TGFBR3, RSBN1, POLI, RNF38, STAG1, FBXO38, RNF19A, MBNL1, ALPK1, PTPN4, TTC3, ATOSA, CPNE8, FNIP1, ZNF12, FGD4, KLF3, PCF11, CNOT6L, SP1, TCF4,
APOL6, DDX17, ZNF704, PPM1L, LIFR, WWP1, ZBTB10, PIK3CA, BRWD3, RCOR3, RAB3GAP2, DENND4C, ABCA10, ATG14, FPGT-TNNI3K, CTDSPL2, ARHGAP5, UBR5, ZNF615, PTPN11, FOXJ3, TOGARAM1, ZBTB1, CAPS2, ATL3,
PIK3C2A, ZNF136, KATNBL1, KLHL28, PCNX1, NAA16, RNF138, TEAD1, TENM1, METTL14, INPP4A, ARHGAP12, KDM4C, SETX, PPP4R1L, PTGR3, TACC1, PFN1P2, KTN1, KIDINS220, SMARCA2, RP11-632K20.7, BCLAF1, AGO4, EFCAB13,
XPO4, AHCTF1, ATP6V1C1, MARCHF1, SYNJ1, STX7, MINDY2, CTPS2, ATRX, DOP1A, DCUN1D4, DENND6A, C9orf72, AC013461.1, ARID4A, CERT1, CYBRD1, ARB2A, FBXO3, MAN1A2, CARF, MGAT4A, ZNF507, TTC21B, OGA,
PIK3CB, DMXL1, VCPIP1, MCC, STAM2, CPSF6, ANKIB1, PDE6C, SLC25A40, USP45, GOLGA4, LATS1, GCC2, UFL1, AGBL3, DNM3, CPNE3, FMO5, B4GALNT2, SCAI, ABCA9, TMED8, ZFYVE16, DGKE, TRAF6
